# Carcinoma In Situ Of Uterine Cervix

Organism: Homo sapiens
Source: Harmonizome dataset DisGeNET Gene-Disease Associations
Set type: disease
Association: gene-disease associations curated from genetic association studies
Measurement: genetic association by data aggregation from genome-wide association and other genetic association studies

Genes (108):
- ACP3 (acid phosphatase 3)
- ADCYAP1 (adenylate cyclase activating polypeptide 1)
- AKTIP (AKT interacting protein)
- ANXA3 (annexin A3)
- APOBEC3G (apolipoprotein B mRNA editing enzyme catalytic subunit 3G)
- ASAP1 (ArfGAP with SH3 domain, ankyrin repeat and PH domain 1)
- ASAP2 (ArfGAP with SH3 domain, ankyrin repeat and PH domain 2)
- BCL2 (BCL2 apoptosis regulator)
- CA2 (carbonic anhydrase 2)
- CA9 (carbonic anhydrase 9)
- CADM1 (cell adhesion molecule 1)
- CCL2 (C-C motif chemokine ligand 2)
- CCND1 (cyclin D1)
- CD44 (CD44 molecule (IN blood group))
- CD68 (CD68 molecule)
- CDKN1A (cyclin dependent kinase inhibitor 1A)
- CDKN2A (cyclin dependent kinase inhibitor 2A)
- CEACAM5 (CEA cell adhesion molecule 5)
- CIP2A (cellular inhibitor of PP2A)
- CISH (cytokine inducible SH2 containing protein)
- CST6 (cystatin E/M)
- CTNNB1 (catenin beta 1)
- CTSL (cathepsin L)
- CYP2B6 (cytochrome P450 family 2 subfamily B member 6)
- DAPK1 (death associated protein kinase 1)
- DUT (deoxyuridine triphosphatase)
- EGFR (epidermal growth factor receptor)
- EPB41L3 (erythrocyte membrane protein band 4.1 like 3)
- FANCA (FA complementation group A)
- FGFR3 (fibroblast growth factor receptor 3)
- FHIT (fragile histidine triad diadenosine triphosphatase)
- FLT4 (fms related receptor tyrosine kinase 4)
- GATA3 (GATA binding protein 3)
- GNAO1 (G protein subunit alpha o1)
- GTF2H4 (general transcription factor IIH subunit 4)
- HLA-A (major histocompatibility complex, class I, A)
- HLA-B (major histocompatibility complex, class I, B)
- HLA-DQB1 (major histocompatibility complex, class II, DQ beta 1)
- HLA-DQB2 (major histocompatibility complex, class II, DQ beta 2)
- HLA-DRB1 (major histocompatibility complex, class II, DR beta 1)
- HRAS (HRas proto-oncogene, GTPase)
- HSPB1 (heat shock protein family B (small) member 1)
- HSPB2 (heat shock protein family B (small) member 2)
- HSPB3 (heat shock protein family B (small) member 3)
- IFNG (interferon gamma)
- KLF4 (KLF transcription factor 4)
- KRAS (KRas proto-oncogene, GTPase)
- KRT10 (keratin 10)
- KRT19 (keratin 19)
- LMX1A (LIM homeobox transcription factor 1 alpha)
- LRBA (LPS responsive beige-like anchor protein)
- MAL (mal, T cell differentiation protein (MAL blood group))
- MAPK1 (mitogen-activated protein kinase 1)
- MBL2 (mannose binding lectin 2)
- MMP1 (matrix metallopeptidase 1)
- MMP2 (matrix metallopeptidase 2)
- MPG (N-methylpurine DNA glycosylase)
- MRPS30 (mitochondrial ribosomal protein S30)
- MTHFR (methylenetetrahydrofolate reductase)
- MTPAP (mitochondrial poly(A) polymerase)
- MUC1 (mucin 1, cell surface associated)
- MUTYH (mutY DNA glycosylase)
- MYC (MYC proto-oncogene, bHLH transcription factor)
- NKX6-1 (NK6 homeobox 1)
- NOP53 (NOP53 ribosome biogenesis factor)
- NSD2 (nuclear receptor binding SET domain protein 2)
- OAS3 (2'-5'-oligoadenylate synthetase 3)
- OGG1 (8-oxoguanine DNA glycosylase)
- PAPOLA (poly(A) polymerase alpha)
- PAX1 (paired box 1)
- PDAP1 (PDGFA associated protein 1)
- PDXP (pyridoxal phosphatase)
- PGR (progesterone receptor)
- PIK3CA (phosphatidylinositol-4,5-bisphosphate 3-kinase catalytic subunit alpha)
- POU4F1 (POU class 4 homeobox 1)
- POU4F2 (POU class 4 homeobox 2)
- POU4F3 (POU class 4 homeobox 3)
- POU5F1 (POU class 5 homeobox 1)
- PRDX3 (peroxiredoxin 3)
- RAD21 (RAD21 cohesin complex component)
- RBM45 (RNA binding motif protein 45)
- REG3A (regenerating family member 3 alpha)
- RPS19 (ribosomal protein S19)
- S100A9 (S100 calcium binding protein A9)
- SAGE1 (sarcoma antigen 1)
- SEC62 (SEC62 preprotein translocation factor)
- SLC25A20 (solute carrier family 25 member 20)
- SLC2A1 (solute carrier family 2 member 1)
- SMUG1 (single-strand-selective monofunctional uracil-DNA glycosylase 1)
- SOD2 (superoxide dismutase 2)
- SOX1 (SRY-box transcription factor 1)
- ST8SIA4 (ST8 alpha-N-acetyl-neuraminide alpha-2,8-sialyltransferase 4)
- SULF1 (sulfatase 1)
- SULT1A1 (sulfotransferase family 1A member 1)
- TAFA4 (TAFA chemokine like family member 4)
- TAP1 (transporter 1, ATP binding cassette subfamily B member)
- TIMP3 (TIMP metallopeptidase inhibitor 3)
- TMC6 (transmembrane channel like 6)
- TMC8 (transmembrane channel like 8)
- TP53 (tumor protein p53)
- TUSC2 (tumor suppressor 2, mitochondrial calcium regulator)
- TWIST1 (twist family bHLH transcription factor 1)
- VEGFC (vascular endothelial growth factor C)
- VEGFD (vascular endothelial growth factor D)
- VIM (vimentin)
- ZIC1 (Zic family zinc finger 1)
- ZNF582 (zinc finger protein 582)
- ZNF614 (zinc finger protein 614)

Link: https://www.disgenet.org/browser/0/1/0/C0851140
